# ear

Organism: Homo sapiens
Source: Harmonizome dataset TISSUES Curated Tissue Protein Expression Evidence Scores
Set type: tissue
Association: protein-tissue associations by integrating evidence from manual literature curation
Measurement: association by literature curation

The organ of hearing. (BRENDA Tissue and Enzyme Source Ontology, BTO_0000368)

Genes (17):
- BPIFA2 (BPI fold containing family A member 2)
- CHRNA10 (cholinergic receptor nicotinic alpha 10 subunit)
- COCH (cochlin)
- CST5 (cystatin D)
- GSDME (gasdermin E)
- HTN1 (histatin 1)
- HTN3 (histatin 3)
- KCTD12 (potassium channel tetramerization domain containing 12)
- OTOR (otoraplin)
- SKP1 (S-phase kinase associated protein 1)
- SLC26A5 (solute carrier family 26 member 5)
- SLC44A2 (solute carrier family 44 member 2 (CTL2 blood group))
- SLPI (secretory leukocyte peptidase inhibitor)
- SPRR3 (small proline rich protein 3)
- TMC2 (transmembrane channel like 2)
- TRIOBP (TRIO and F-actin binding protein)
- ZNF354A (zinc finger protein 354A)
